Gene set: ASH1L-IT1
Species: Homo sapiens
Database: Enrichr library lncHUB lncRNA Co-Expression
Set type: genes whose expression correlates most with the named gene across public RNA-seq samples
Resource: https://amp.pharm.mssm.edu/lnchub/

Genes (100):
SPATA31G1, TSSK4, LRRC37A2, RC3H1, TYW5, MDM4, ZNF81, NPIPB6, POU5F2, GPR52, C11orf65, TMPPE, AGO3, TAS2R43, BTBD18, TAS2R46, IRAK3, ADGRE2, INO80D, ARL17B, OGT, TAS2R13, N4BP2L2, SPDYE9, TAS2R50,
SPDYE1, VPS13C, TAS2R19, GAB3, ANKAR, SMG1, CCDC200, RSKR, SPDYE2, TAS2R20, ZNF460, MIS18BP1, ATP8B4, KMT2A, MGA, NPIPB5, TET2, ABHD18, SPDYE21, ANKRD36B, PHIP, USP15, NAIP, TAS2R30, SPDYE2B,
ANKRD44, ZNF26, S100PBP, NUTM2G, HELB, ZNF852, FAM186B, SPDYE6, RGS18, ZMYM6, ARL17A, ZNF66, S100Z, TNRC6B, SHPRH, ZNF207, SPDYE8, EBLN2, ATAD2B, SPDYE5, CD160, TUT4, ZNF808, KANSL1, ATAD5,
HELZ, BAZ2B, ANKRD61, ATXN3, LRRC37A, RPAP2, CNTRL, GCNT7, MPHOSPH9, OCLM, C6orf163, PIKFYVE, PROX2, SREK1, NPIPB8, ANKRD36, SPN, ARID1B, NKTR, SUMO4, SPDYE16, AGO4, NPIPB9, GAPT, ITGA4
